# slow muscle cell somite 1

Organism: Danio rerio
Source: Alliance of Genome Resources curated wild-type expression
Aspect: zebrafish anatomy

A muscle cell that is small, darkly colored, with high lipid and mitochondrial content. Slow muscle cells are located superficial to the fast muscle cell in the myotome of somite 1.

Genes expressed here (1):
- nr5a2 (nuclear receptor subfamily 5, group A, member 2): (Pharyngula:Prim-5, RNA in situ) PMID:16162335

Identifier: ZFA:0000963
Synonyms: slow muscle cells somite 1
Parent terms: is a slow muscle cell; part of myotome somite 1
